microRNA set: interleukin-10 receptor binding (GO:0005141)
Species: Mus musculus
Database: miEAA, GO Annotations indirect mature

microRNAs (3):
mmu-miR-466l-3p mmu-miR-27a-3p mmu-let-7e-5p
